Gene set: proteasome assembly (GO:0043248)
Species: Saccharomyces cerevisiae
Database: YeastEnrichr library GO Biological Process 2018
Set type: genes annotated to a Gene Ontology biological process

Genes (34):
- HSC82 (Hsp90 family chaperone HSC82)
- RPT5 (proteasome regulatory particle base subunit RPT5)
- PBA1 (Pba1p)
- BLM10 (proteasome activator BLM10)
- RPN11 (proteasome regulatory particle lid subunit RPN11)
- PMA1 (H(+)-exporting P2-type ATPase PMA1)
- IRC25 (Irc25p)
- HSP82 (Hsp90 family chaperone HSP82)
- TMA17 (Tma17p)
- RPT3 (proteasome regulatory particle base subunit RPT3)
- RPN2 (proteasome regulatory particle base subunit RPN2)
- PRE2 (proteasome core particle subunit beta 5)
- ADD66 (Add66p)
- RPN6 (proteasome regulatory particle lid subunit RPN6)
- RPN9 (proteasome regulatory particle lid subunit RPN9)
- RPT2 (proteasome regulatory particle base subunit RPT2)
- NOB1 (rRNA-binding endoribonuclease)
- VMA2 (H(+)-transporting V1 sector ATPase subunit B)
- NAS2 (Nas2p)
- PNO1 (Pno1p)
- RPT6 (proteasome regulatory particle base subunit RPT6)
- PRE9 (proteasome core particle subunit alpha 3)
- RPN14 (Rpn14p)
- HSM3 (Hsm3p)
- PRE4 (proteasome core particle subunit beta 7)
- POC4 (Poc4p)
- RPN10 (proteasome regulatory particle base subunit RPN10)
- RPT4 (proteasome regulatory particle base subunit RPT4)
- UMP1 (Ump1p)
- SPG5 (Spg5p)
- ECM29 (Ecm29p)
- NAS6 (Nas6p)
- SEM1 (proteasome regulatory particle lid subunit SEM1)
- RPT1 (proteasome regulatory particle base subunit RPT1)
